Organism: Aspergillus nidulans FGSC A4
Source: Gene Ontology annotations
Aspect: molecular function
Evidence codes: IBA biological aspect of ancestor; IEA electronic annotation

Genes annotated directly (1):
- ANIA_05895 (protein gdiA): enables, IBA; IEA

GO term: Rab GDP-dissociation inhibitor activity
Prevents the dissociation of GDP from the small GTPase Rab, thereby preventing GTP from binding.
Identifier: GO:0005093
Parent terms: is a GDP-dissociation inhibitor activity
